Organism: Rattus norvegicus
Source: Gene Ontology annotations
Aspect: cellular component
Evidence codes: IBA biological aspect of ancestor; IEA electronic annotation; ISO sequence orthology; ISS sequence or structural similarity

Genes annotated directly (4):
- Fmr1 (fragile X messenger ribonucleoprotein 1): located in, ISS; ISO
- LOC134478973 (chromobox protein homolog 3-like): located in, IEA
- Mbd5 (methyl-CpG binding domain protein 5): is active in, IBA | located in, ISO
- Mbd6 (methyl-CpG binding domain protein 6): is active in, IBA | located in, IEA; ISO

Genes annotated directly: located in, ISO (4):
Cbx1, Incenp, Scmh1, Esco2

Genes annotated directly: located in, IEA; ISO (8):
Aurkb, Cbx3, Cbx5, Cdca8, Oip5, Sall1, Sox30, Trim66

Further genes annotated to more specific terms (2):
- Piwil2 (piwi-like RNA-mediated gene silencing 2)
- Tinf2 (TERF1 interacting nuclear factor 2)

GO term: chromocenter
A region in which centric, heterochromatic portions from more than one chromosomes form a compact structure.
Identifier: GO:0010369
Parent terms: is a intracellular membraneless organelle
Child terms with annotated genes: perinucleolar chromocenter (2)
